# ataxia telangiectasia

Organism: Saccharomyces cerevisiae S288C
Source: Alliance of Genome Resources disease annotations
Evidence codes: IEA electronic annotation; IMP mutant phenotype; ISS sequence or structural similarity

An autosomal recessive cerebellar ataxia that is characterized by cerebellar ataxia, telangiectases, immune defects, and a predisposition to malignancy and that has material basis in homozygous or compound heterozygous mutation in the ATM gene on chromosome 11q22.

Associated genes (7):
- HDA1 (histone deacetylase HDA1): marker via orthology, IEA based on HDAC4 (Hsa)
- MEC1 (protein kinase MEC1): implicated via orthology, IEA based on mei-41 (Dme) | implicated, IMP PMID:8824640; ISS based on ATM (Hsa) PMID:8824640
- SSA1 (Hsp70 family ATPase SSA1): implicated via orthology, IEA based on Hsc70-4 (Dme)
- SSA2 (Hsp70 family chaperone SSA2): implicated via orthology, IEA based on Hsc70-4 (Dme)
- SSA3 (Hsp70 family ATPase SSA3): implicated via orthology, IEA based on Hsc70-4 (Dme)
- SSA4 (Hsp70 family chaperone SSA4): implicated via orthology, IEA based on Hsc70-4 (Dme)
- TEL1 (DNA-binding protein kinase TEL1): implicated via orthology, IEA based on ATM (Hsa), Atm (Mmu), Atm (Rno), tefu (Dme) | implicated, IMP PMID:24653001; IMP PMID:29606760; ISS based on ATM (Hsa) PMID:24653001; 1 more

Further genes annotated to more specific terms (3):
MRE11, POL30, TPP1

Identifier: DOID:12704
Synonyms: AT; AT1; ataxia telangiectasia syndrome; Boder-Sedgwick syndrome; cerebello-oculocutaneous telangiectasia; Louis-Bar syndrome
Parent terms: is a autosomal recessive cerebellar ataxia; is a telangiectasis; is a primary immunodeficiency disease; is a Neurocutaneous Syndromes; is a DNA Repair-Deficiency Disorders
Child terms with annotated genes: ataxia-oculomotor apraxia 4 (1); Ataxia Telangiectasia Like Disorder (2)
